Disease: congenital myopathy 9B
Species: Xenopus laevis
Database: Alliance of Genome Resources disease annotations
Description: A congenital myopathy that is neonatal hypotonia followed by mildly delayed walking in childhood, mainly affecting proximal muscles, and that has material basis in homozygous mutation in the FXR1 gene on chromosome 3q28. Biallelic mutation in the FXR1 gene also causes CMYP9A.
Identifier: DOID:0081344
Synonyms: CMYO9B; CMYP9B; Congenital Myopathy 9B, Proximal, with Minicore Lesions; Congenital Proximal Myopathy with Minicore Lesions; MYOPMIL; ongenital proximal myopathy 9B with minicore lesions
Parent terms: is a autosomal recessive disease; is a congenital myopathy
Evidence codes: IEA electronic annotation

Associated genes (2):
- fxr1.S (FMR1 autosomal homolog 1 S homeolog): implicated via orthology, IEA based on FXR1 (Hsa)
- fxr1.L (FMR1 autosomal homolog 1 L homeolog): implicated via orthology, IEA based on FXR1 (Hsa)
